Organism: Homo sapiens
Source: Enrichr library Rummagene signatures
Set type: gene sets mined from supplementary tables of open-access papers
Resource: https://rummagene.com/

Labelled up (116):
- PSME1 (proteasome activator subunit 1)
- POLR2E (RNA polymerase II, I and III subunit E)
- SSBP3 (single stranded DNA binding protein 3)
- SGK3 (serum/glucocorticoid regulated kinase family member 3)
- HK2 (hexokinase 2)
- SLC7A7 (solute carrier family 7 member 7)
- EIF5A (eukaryotic translation initiation factor 5A)
- CCNQ (cyclin Q)
- EZH2 (enhancer of zeste 2 polycomb repressive complex 2 subunit)
- CELF4 (CUGBP Elav-like family member 4)
- PSMB5 (proteasome 20S subunit beta 5)
- SLC2A14 (solute carrier family 2 member 14)
- PHB2 (prohibitin 2)
- SERINC1 (serine incorporator 1)
- PRDM1 (PR/SET domain 1)
- TCEAL1 (transcription elongation factor A like 1)
- PHGDH (phosphoglycerate dehydrogenase)
- NKX2-2 (NK2 homeobox 2)
- INS (insulin)
- VARS1 (valyl-tRNA synthetase 1)
- NFASC (neurofascin)
- SLC61A1 (solute carrier family 61 member 1)
- RPL11 (ribosomal protein L11)
- ZNF385A (zinc finger protein 385A)
- URM1 (ubiquitin related modifier 1)
- RPS14 (ribosomal protein S14)
- RPL4 (ribosomal protein L4)
- TMEM130 (transmembrane protein 130)
- PSMD4 (proteasome 26S subunit ubiquitin receptor, non-ATPase 4)
- PRKG1 (protein kinase cGMP-dependent 1)
- POU2F3 (POU class 2 homeobox 3)
- EXOSC7 (exosome component 7)
- TAF9 (TATA-box binding protein associated factor 9)
- HSF4 (heat shock transcription factor 4)
- HGF (hepatocyte growth factor)
- DLL4 (delta like canonical Notch ligand 4)
- LTBP1 (latent transforming growth factor beta binding protein 1)
- RPS6KA5 (ribosomal protein S6 kinase A5)
- CITED4 (Cbp/p300 interacting transactivator with ED-rich tail 4)
- CREB3 (cAMP responsive element binding protein 3)
- VEGFB (vascular endothelial growth factor B)
- MAPRE3 (microtubule associated protein RP/EB family member 3)
- PFN1 (profilin 1)
- MRPL14 (mitochondrial ribosomal protein L14)
- RIPPLY2 (ripply transcriptional repressor 2)
- NPAS3 (neuronal PAS domain protein 3)
- RPS21 (ribosomal protein S21)
- MYT1 (myelin transcription factor 1)
- HYAL2 (hyaluronidase 2)
- TBL1Y (transducin beta like 1 Y-linked)
- SLIT3 (slit guidance ligand 3)
- HEY1 (hes related family bHLH transcription factor with YRPW motif 1)
- PAPPA (pappalysin 1)
- KCNMA1 (potassium calcium-activated channel subfamily M alpha 1)
- TMSB4X (thymosin beta 4 X-linked)
- GDF15 (growth differentiation factor 15)
- RHOD (ras homolog family member D)
- GEM (GTP binding protein overexpressed in skeletal muscle)
- SLC2A3 (solute carrier family 2 member 3)
- TNFSF13 (TNF superfamily member 13)
- SLIRP (SRA stem-loop interacting RNA binding protein)
- RORB (RAR related orphan receptor B)
- TEAD3 (TEA domain transcription factor 3)
- TSPYL2 (TSPY like 2)
- HAX1 (HCLS1 associated protein X-1)
- ZFR2 (zinc finger RNA binding protein 2)
- TCF7 (transcription factor 7)
- EIF5AL1 (eukaryotic translation initiation factor 5A like 1)
- NUP93 (nucleoporin 93)
- IRX2 (iroquois homeobox 2)
- NDUFB11 (NADH:ubiquinone oxidoreductase subunit B11)
- RPL26 (ribosomal protein L26)
- DUSP26 (dual specificity phosphatase 26)
- TBL1X (transducin beta like 1 X-linked)
- MOB4 (MOB family member 4, phocein)
- NR0B1 (nuclear receptor subfamily 0 group B member 1)
- PPP1CA (protein phosphatase 1 catalytic subunit alpha)
- JAM3 (junctional adhesion molecule 3)
- HCN2 (hyperpolarization activated cyclic nucleotide gated potassium and sodium channel 2)
- DDX19B (DEAD-box helicase 19B)
- HNF4G (hepatocyte nuclear factor 4 gamma)
- TIMM13 (translocase of inner mitochondrial membrane 13)
- C8orf44-SGK3 (C8orf44-SGK3 readthrough)
- NANOS1 (nanos C2HC-type zinc finger 1)
- RAB26 (RAB26, member RAS oncogene family)
- USP2 (ubiquitin specific peptidase 2)
- PEX14 (peroxisomal biogenesis factor 14)
- EGF (epidermal growth factor)
- ZFP36L2 (ZFP36 like 2 zinc finger CCCH-type)
- DDX54 (DEAD-box helicase 54)
- PSMC2 (proteasome 26S subunit, ATPase 2)
- ELOB (elongin B)
- RPL31 (ribosomal protein L31)
- KIF1C (kinesin family member 1C)
- SYT11 (synaptotagmin 11)
- CREB3L1 (cAMP responsive element binding protein 3 like 1)
- PIN1 (peptidylprolyl cis/trans isomerase, NIMA-interacting 1)
- SNAI2 (snail family transcriptional repressor 2)
- LDB2 (LIM domain binding 2)
- TRIM6 (tripartite motif containing 6)
- SNTB1 (syntrophin beta 1)
- SERPINE2 (serpin family E member 2)
- CTSH (cathepsin H)
- NCK2 (NCK adaptor protein 2)
- FZD8 (frizzled class receptor 8)
- YBX1 (Y-box binding protein 1)
- FOXP2 (forkhead box P2)
- LARP1 (La ribonucleoprotein 1, translational regulator)
- MAPK12 (mitogen-activated protein kinase 12)
- RPL26L1 (ribosomal protein L26 like 1)
- VWC2L (von Willebrand factor C domain containing 2 like)
- POLR2I (RNA polymerase II subunit I)
- RUNX1T1 (RUNX1 partner transcriptional co-repressor 1)
- F2R (coagulation factor II thrombin receptor)
- EYA2 (EYA transcriptional coactivator and phosphatase 2)
- PPP4C (protein phosphatase 4 catalytic subunit)

Gene set: PMC6547541-13059 2019 1713 MOESM2 ESM.xlsx-Betw UP-Unnamed 19
Study: PMC6547541
